Organism: Candida parapsilosis CDC317
Source: Gene Ontology annotations
Aspect: biological process
Evidence codes: IEA electronic annotation

Genes annotated directly: acts upstream of or within, IEA (4):
- CDC14 (phosphoprotein phosphatase)
- CDC28 (cyclin-dependent serine/threonine-protein kinase)
- MOB1 (Mob1p)
- CDC5 (polo kinase)

GO term: positive regulation of septation initiation signaling
Any process that activates or increases the frequency, rate or extent of septation initiation signaling.
Identifier: GO:0031031
Synonyms: positive regulation of septation initiation network; positive regulation of septation initiation signalling; up regulation of septation initiation signaling; up-regulation of septation initiation signaling; upregulation of septation initiation signaling
Parent terms: is a regulation of septation initiation signaling; is a positive regulation of small GTPase mediated signal transduction
Regulates: positively regulates septation initiation signaling
